Organism: Homo sapiens
Source: Enrichr library DepMap CRISPR GeneDependency CellLines 2023
Set type: genes whose CRISPR knockout reduces the fitness of a cancer cell line
Resource: https://depmap.org/

Genes (264):
ADAT3, AKIRIN1, AKTIP, ANKS6, AP3M1, APEX2, ARF1, ARHGAP9, ARL10, ARMC10, ASPM, ATP5MG, ATP7A, B3GAT3, BBLN, BPNT1, BSN, BTAF1, C12orf56, C1D, C2CD2, CCDC74B, CCNC, CDC25B, CEND1,
CHMP1A, CHTF8, CIAO2A, CIT, CNN2, CNOT2, COQ2, COQ5, CORO1C, COXFA4, CROCC, CRYGD, CSH2, CTAGE9, CXCL1, CXXC1, CYP2A13, CYP4F12, DAXX, DDA1, DDN, DDX1, DET1, DHCR7, DNAJB12,
DPY19L2, DUXA, EAF1, EFNA3, EGFL7, EGR2, EIF4H, EIF5AL1, EPOP, FANCM, FBXO42, FCMR, FERMT2, FIS1, FOSL1, FOXK1, FOXM1, FOXO3, FPGS, GGA3, GJA3, GOLGA6B, GOLGA6L6, GOLGA8N, GOLGA8R,
GSDMA, GSDMD, GYPE, H3-4, HAPLN2, HAPSTR1, HDGFL2, HEATR5B, HERC2, HIKESHI, HLA-C, HNRNPA1L2, HNRNPD, HOXD13, HSBP1, HSF1, ICAM5, ICE2, IFITM2, IFNA21, IFNLR1, IGLON5, IMPDH2, INHBE, INS,
INTS14, INTS15, IPPK, ITGB1, ITGB5, JAZF1, JMJD6, KATNB1, KCTD10, KCTD9, KDM8, KGD4, KIAA1143, KIF14, KIF18B, KIF26A, KIFBP, KLF5, KMT5B, KPNA2, KRAS, KRTAP10-11, KRTAP10-8, KRTAP19-3, KRTAP4-8,
KRTAP5-1, LCE1B, LCE3A, LIMD2, LIN54, LMNA, LRRC37A2, LRRC37A3, LSM14A, MALL, MCMBP, MDK, MED24, MED25, MED7, MLX, MPRIP, MSL1, MT1G, MT2A, MUC20, MYBL2, MYO9B, MZT2A, NAA30,
NACA2, NACC2, NCKAP1, NFE2L3, NRARP, NUP188, NXT1, OBSL1, OR13F1, OR1E2, OR2M3, OR2T2, OR2T8, OR4N2, OR8A1, OR8I2, OTUD5, OTX1, PDCD6, PDLIM7, PDPR, PDZK1, PHF12, PHF6, PIK3CA,
PKN3, PLG, PMM2, PNMA6A, POM121, PPIF, PPP2R5C, PPP6R3, PRAMEF12, PRAMEF18, PRAMEF20, PRB2, PRKG1, PRR22, PSMD9, PTPN20, RAB5C, RAB7A, RAD52, RANBP1, RCC1L, RGPD4, RHBDF1, RIPK3, RNF168,
RPRD1B, SDC1, SDF2L1, SEPHS2, SEPSECS, SHLD1, SHOC2, SIGLEC11, SINHCAF, SLC25A10, SLC25A5, SLC35B2, SLC39A10, SLC39A6, SLC7A5, SMIM3, SMS, SNRNP48, SOCS5, SOWAHC, SPICE1, SRSF9, SSBP3, STK24, STOX1,
SUCLA2, SUGP2, TACC3, TASP1, TBC1D28, TEPSIN, TIMM8A, TIPARP, TMEM174, TMEM82, TMX2, TOR2A, TRIM61, TRIP12, TRIT1, TRMT6, TRNAU1AP, TSC2, TSEN34, TUBB4A, TUBB4B, TWF1, UBE2H, UBE2S, UBE2V1,
UBE2Z, UBR5, USE1, VPS16, VTI1B, WDR26, XRCC2, ZDHHC11, ZDHHC19, ZDHHC24, ZEB1, ZNF208, ZNF317, ZNF593

Gene list: JVE-015
